# mitotic spindle disassembly

Organism: Candida albicans SC5314
Source: Gene Ontology annotations
Aspect: biological process
Evidence codes: IBA biological aspect of ancestor

The controlled breakdown of the spindle during a mitotic cell cycle.

Genes annotated directly (1):
- CDC48 (AAA family ATPase): involved in, IBA

Identifier: GO:0051228
Synonyms: mitotic spindle breakdown; mitotic spindle catabolism; mitotic spindle degradation; spindle breakdown during mitosis; spindle degradation during mitosis; spindle disassembly during mitosis
Parent terms: is a mitotic spindle organization; is a spindle disassembly
